Disease: complex cortical dysplasia with other brain malformations 11
Species: Mus musculus
Database: Alliance of Genome Resources disease annotations
Description: A complex cortical dysplasia with other brain malformations characterized by dilated ventricles and reduced white matter and associated with axonal developmental defects that has material basis in homozygous or compound heterozygous mutation in the KIF26A gene on chromosome 14q32.
Identifier: DOID:0061142
Synonyms: CDCBM11
Parent terms: is a autosomal recessive disease; is a complex cortical dysplasia with other brain malformations
Evidence codes: IEA electronic annotation

Associated genes (1):
- Kif26a (kinesin family member 26A): implicated via orthology, IEA based on KIF26A (Hsa)
